rno-miR-210-3p
Rattus norvegicus, miRDB v6.0

Method: targets predicted by MirTarget, scored from 50 to 100; a score above 80 is most likely real

Predicted targets, score 80 to 90 (6):
Enpp5, Sarnp, Lcp2, Coxfa4, Fam110c, Nphs1

Predicted targets, score 90 to 100 (1):
Igsf11
